Gene list: PMC11625982-AJH-100-10-s001.pdf-71-ZNF709_ZNF709
Species: Homo sapiens
Database: Harmonizome dataset Rummagene Transcription Factor Associations 2026
Study: PMC11625982
Set type: transcription factor
Association: gene-transcription factor associations from automated text-mining of biomedical literature
Measurement: association by text-mining

Genes (78):
- ADD2 (adducin 2)
- ANGPT1 (angiopoietin 1)
- ARL13B (ARF like GTPase 13B)
- ATP2B2 (ATPase plasma membrane Ca2+ transporting 2)
- BEND2 (BEN domain containing 2)
- BPTF (bromodomain PHD finger transcription factor)
- BRINP3 (BMP/retinoic acid inducible neural specific 3)
- CATSPER1 (cation channel sperm associated 1)
- CBX6 (chromobox 6)
- CCDC15 (coiled-coil domain containing 15)
- CD19 (CD19 molecule)
- CENPQ (centromere protein Q)
- CHCHD3 (coiled-coil-helix-coiled-coil-helix domain containing 3)
- CREB3L1 (cAMP responsive element binding protein 3 like 1)
- CRYBG3 (crystallin beta-gamma domain containing 3)
- CUEDC1 (CUE domain containing 1)
- ELL (elongation factor for RNA polymerase II)
- EPHA5 (EPH receptor A5)
- FHOD1 (formin homology 2 domain containing 1)
- FLII (FLII actin remodeling protein)
- FOXC1 (forkhead box C1)
- FSTL5 (follistatin like 5)
- GNAQ (G protein subunit alpha q)
- GPR27 (G protein-coupled receptor 27)
- GPS2 (G protein pathway suppressor 2)
- GRB7 (growth factor receptor bound protein 7)
- GRIP2 (glutamate receptor interacting protein 2)
- H4C12 (H4 clustered histone 12)
- HLA-B (major histocompatibility complex, class I, B)
- HLA-C (major histocompatibility complex, class I, C)
- ICMT (isoprenylcysteine carboxyl methyltransferase)
- IFT122 (intraflagellar transport 122)
- IP6K2 (inositol hexakisphosphate kinase 2)
- IQSEC1 (IQ motif and Sec7 domain ArfGEF 1)
- IRF3 (interferon regulatory factor 3)
- KCNA1 (potassium voltage-gated channel subfamily A member 1)
- KLHL14 (kelch like family member 14)
- KMT2D (lysine methyltransferase 2D)
- LOXHD1 (lipoxygenase homology PLAT domains 1)
- LYN (LYN proto-oncogene, Src family tyrosine kinase)
- MCL1 (MCL1 apoptosis regulator, BCL2 family member)
- MED13L (mediator complex subunit 13L)
- MEDAG (mesenteric estrogen dependent adipogenesis)
- MIPEP (mitochondrial intermediate peptidase)
- MYD88 (MYD88 innate immune signal transduction adaptor)
- MYO16 (myosin XVI)
- MYOM1 (myomesin 1)
- NACC2 (NACC family member 2)
- NKX3-2 (NK3 homeobox 2)
- NOTCH2 (notch receptor 2)
- OPLAH (5-oxoprolinase, ATP-hydrolysing)
- OR10AC1 (olfactory receptor family 10 subfamily AC member 1 (gene/pseudogene))
- OTOG (otogelin)
- PDE6A (phosphodiesterase 6A)
- PITPNM2 (phosphatidylinositol transfer protein membrane associated 2)
- PLEKHA4 (pleckstrin homology domain containing A4)
- PLXDC1 (plexin domain containing 1)
- POLR2A (RNA polymerase II subunit A)
- PRB3 (proline rich protein BstNI subfamily 3)
- RASIP1 (Ras interacting protein 1)
- SIK3 (SIK family kinase 3)
- SLFN5 (schlafen family member 5)
- SPRY4 (sprouty RTK signaling antagonist 4)
- STRN3 (striatin 3)
- TCTN1 (tectonic family member 1)
- TDRD9 (tudor domain containing 9)
- TEFM (transcription elongation factor, mitochondrial)
- THSD7B (thrombospondin type 1 domain containing 7B)
- TNS1 (tensin 1)
- TPP2 (tripeptidyl peptidase 2)
- TRIM67 (tripartite motif containing 67)
- UGGT1 (UDP-glucose glycoprotein glucosyltransferase 1)
- UNC5D (unc-5 netrin receptor D)
- ZFP36L1 (ZFP36 like 1 zinc finger CCCH-type)
- ZIC1 (Zic family zinc finger 1)
- ZNF367 (zinc finger protein 367)
- ZNF429 (zinc finger protein 429)
- ZNF43 (zinc finger protein 43)
